# common variable immunodeficiency 8

Organism: Danio rerio
Source: Alliance of Genome Resources disease annotations
Evidence codes: IEA electronic annotation

A common variable immunodeficiency that has material basis in homozygous mutation in the LRBA gene on chromosome 4q31.

Associated genes (1):
- lrba (LPS-responsive vesicle trafficking, beach and anchor containing): implicated via orthology, IEA based on LRBA (Hsa)

Identifier: DOID:0081151
Synonyms: COMBINED IMMUNODEFICIENCY DUE TO LRBA DEFICIENCY; common variable immunodeficiency-8 (CVID8) with autoimmunity; Common Variable Immunodeficiency 8, with Autoimmunity; CVID8; LRBA DEFICIENCY; LRBA-RELATED CONDITION
Parent terms: is a autosomal recessive disease; is a common variable immunodeficiency
